microRNA set: TET2
Species: Homo sapiens
Database: miEAA, miRTarBase mature

microRNAs (17):
- hsa-miR-190a-3p
- hsa-miR-1277-5p
- hsa-miR-29b-3p
- hsa-miR-29a-3p
- hsa-miR-590-3p
- hsa-miR-7-5p
- hsa-miR-26a-5p
- hsa-miR-92a-3p
- hsa-miR-335-5p
- hsa-miR-29c-3p
- hsa-miR-5011-5p
- hsa-miR-3924
- hsa-miR-484
- hsa-miR-4775
- hsa-miR-22-3p
- hsa-miR-101-3p
- hsa-miR-125b-5p
